# GOBP_REGULATION_OF_MOLECULAR_FUNCTION

Organism: Homo sapiens
Source: MSigDB 2026.2.Hs, GO biological process

regulation of molecular function

Members (677):
A2ML1, ABCE1, ABI1, ABL1, ABR, ACP4, ACR, ACTN4, ADAM22, ADAM23, ADAP1, ADARB1, ADCY8, ADCYAP1, ADIPOQ, ADORA2B, ADORA3, AGAP2, AGT, AHSA1, AIDA, AKAP5, AKT1, AKT1S1, AKTIP,
ALS2, ANGPT1, ANK3, ANKLE2, ANP32A, APBA3, APC, APC2, ARAP1, ARFGEF1, ARHGAP11A, ARHGAP42, ARHGAP44, ARHGEF16, ARHGEF5, ARL2, ARPP19, ARRDC3, ARRDC4, ASAP3, ASPH, ATP2A1, ATP5IF1, ATPSCKMT, AURKA,
AVPR2, AZIN2, B3GAT3, BANF1, BAX, BCAR3, BCAS3, BCCIP, BCR, BLM, BMI1, BMP2, BMP4, BTAF1, CACNA1C, CACNA1D, CACNA1F, CACNB3, CACNG2, CACNG3, CACNG4, CACNG5, CACNG7, CACNG8, CACUL1,
CALCA, CALM1, CALM2, CALM3, CAMK2D, CAMKK2, CAND1, CAP1, CAP2, CAPN1, CARD10, CARD14, CASC3, CASQ1, CASS4, CAV3, CBARP, CCAR2, CCDC125, CCDC88A, CCNE2, CCNG1, CCNK, CCNT1, CCNT2,
CCNY, CCR2, CCRL2, CD300A, CDC14B, CDC20, CDC25A, CDC25C, CDC37, CDC6, CDK12, CDK5R1, CDK5R2, CDK5RAP1, CDK5RAP3, CDKN1A, CDKN1B, CDKN2A, CDKN3, CEACAM1, CEP43, CEP85, CGA, CHMP6, CHP1,
CHP2, CHRNA7, CHTF18, CHTF8, CHTOP, CIB1, CIMAP3, CLEC12B, CLN5, CNIH2, CNIH3, CNRIP1, COPS8, CORO1C, CPNE1, CR1, CRACR2A, CRB2, CREB3, CRH, CRHBP, CRHR1, CRIPTO, CSF1R, CTSS,
CTTNBP2NL, DAB2IP, DAPK1, DBNDD2, DDR2, DDX11, DEFB114, DEPTOR, DIPK2A, DIRAS3, DNAJA1, DNAJB11, DNAJB2, DNAJC24, DNAJC9, DOCK10, DOCK11, DOCK8, DOCK9, DOK7, DOT1L, DPH3, DRD5, DSCC1, DSTYK,
DTX3L, DUSP7, DYNAP, E2F1, ECM1, ECT2, EDF1, EDN1, EDNRA, EDNRB, EEF1A2, EFHB, EGF, EIF4A2, ELANE, EMP2, EPHA4, EPM2A, EPPIN, ERBB2, EREG, ERRFI1, ESR1, ETAA1, EVI5,
EVI5L, EZH2, FBXO5, FETUB, FGD1, FGD2, FGD3, FGD4, FGD5, FGD6, FGF1, FGF10, FGF12, FGF13, FGF18, FGF2, FGFR1, FGFR2, FGFR3, FGFR4, FGR, FICD, FIRRM, FLT1, FLT3,
FMR1, FOXC1, FXN, FZR1, GABARAPL2, GABBR2, GADD45A, GALR1, GAS6, GATA3, GCH1, GCKR, GIPR, GLA, GLP1R, GNAI2, GNAI3, GNAS, GNAT1, GOLGA2, GOPC, GPR137B, GPR35, GPRC5A, GPSM1,
GREM2, GRM2, GRM3, GRN, GSK3B, GSKIP, GTF2B, GTF2F1, GTF2H1, GUCA1A, GUCA1ANB-GUCA1A, H1-0, HERC5, HES1, HGS, HIPK3, HJURP, HMGA2, HMGB1, HNRNPU, HPCA, HPF1, IDE, IFI16, IGF1,
IL10, IL11, IL11RA, IL1B, IL6ST, ILRUN, INCA1, INS, IP6K2, IRAK1, IRAK2, IRAK4, IRGM, ITGA6, ITGB1, ITGB1BP1, JAK2, JMJD8, JTB, JUN, KCNE1, KCNE2, KCNE3, KCNQ1, KCNRG,
KDM4D, KIF14, KLRC4-KLRK1, KLRK1, KSR1, LAT, LATS1, LATS2, LCP2, LDB1, LDB2, LDLRAP1, LEF1, LEP, LGI1, LILRA5, LMO4, LRCH1, LRRC26, LRRC38, LRRC52, LRRC55, LRRK2, LTA, LTB,
LTB4R2, LTBR, LYN, LYNX1, MAD2L1, MAD2L2, MAGEA2, MAGEA2B, MAGEC2, MAP2K1, MAP2K2, MAP2K3, MAP3K4, MAP3K7, MAPK14, MAPK3, MAPK8, MAPK8IP1, MARCHF6-DT, MAST3, MED25, MID1IP1, MIDN, MINK1, MITD1,
MMD, MMD2, MMP2, MMP9, MMUT, MRNIP, MST1, MST1R, MT3, MTMR9, MTOR, MTSS2, MYCNOS, MYD88, NDEL1, NEDD9, NEK10, NEK7, NES, NET1, NF1, NFIB, NGEF, NHEJ1, NHERF1,
NIBAN2, NIPSNAP2, NOLC1, NOSIP, NOTCH1, NPPA, NPRL2, NRG1, NSD1, NTRK1, NTRK2, NVL, OAS1, OAS3, ODAM, OPRM1, ORAI1, OXA1L, P2RY11, PABPN1, PAM16, PAQR3, PARP9, PATE4, PDCD10,
PDCD4, PDE3A, PDGFB, PDGFRB, PEX19, PHACTR4, PIBF1, PIK3CA, PIK3CG, PIK3R5, PIK3R6, PILRB, PKIA, PKMYT1, PLA2G5, PLAUR, PLIN5, PLN, PLSCR1, PLXNB1, PLXNB2, PLXNB3, PNLIP, POLG2, POPDC1,
POU4F1, POU4F2, PPIA, PPM1E, PPP1R12A, PPP1R17, PPP1R3F, PRDX3, PRDX5, PRELID1, PRKAR1A, PRKAR1B, PRKAR2A, PRKAR2B, PRKCD, PRKN, PRLR, PROM2, PRRT1, PRSS22, PRTN3, PSCA, PSENEN, PSMD10, PSME3IP1,
PTK2B, PTK6, PTPN1, PTPN22, PTPRC, PTPRF, PTPRJ, PUM3, PYCARD, PYHIN1, RAB11FIP2, RABGAP1, RACK1, RALBP1, RALGAPA1, RALGAPA2, RALGAPB, RANGAP1, RAP1A, RAP1GAP, RAP2B, RAP2C, RAPGEF1, RAPGEF2, RAPGEF3,
RAPGEF6, RARA, RARRES2, RASA4, RASGRP1, RASGRP2, RASSF2, RB1, RBL1, RBL2, RCC2, RCN3, RD3, RFC2, RFC3, RFC4, RFC5, RFK, RGN, RGP1, RGS1, RGS10, RGS14, RGS16, RGS6,
RGS7, RGS8, RHOA, RHOC, RHOG, RIC1, RIPK1, RIPK3, RIPOR1, RIPOR2, RLN2, RNF220, ROCK1, RPS2, RPS6KB1, RRP1B, RSF1, RTN4R, RTRAF, S100A10, S100A12, SASH1, SCN1B, SCRIB, SELENON,
SEMA4D, SEMG1, SEMG2, SERPINB1, SERPINB13, SERPINB8, SERTAD1, SESN2, SET, SETMAR, SFN, SGK2, SGSM3, SH3BP1, SH3BP4, SHISA7, SIPA1L1, SIRT1, SIRT2, SIRT3, SKI, SLN, SLPI, SLURP2, SMG8,
SNX13, SNX18, SNX6, SNX9, SOCS4, SOCS5, SOD1, SOX11, SPHK2, SPINDOC, SPOCK3, SRCIN1, SRGAP2, SSBP1, STAC, STAC2, STAC3, STIM1, STIM2, STIMATE, STK11, STK38, STOX1, STRADA, STRADB,
STRIT1, STX4, STYX, SUMO4, SVBP, SYAP1, SYDE1, SYDE2, SYMPK, SYNGR3, SZT2, TAB2, TAF7, TAFA1, TAFA4, TANK, TAOK3, TARBP2, TBC1D10B, TBC1D15, TBC1D2, TBC1D20, TBC1D30, TBC1D7, TCAF1,
TCAF2, TENM1, TESC, TFAP4, THY1, TIGAR, TIMP1, TIMP2, TLR3, TLR6, TLR9, TMBIM1, TMC8, TMED2, TMIGD1, TMIGD3, TNFRSF10A, TNFRSF10B, TNFRSF1A, TNFRSF1B, TNFSF15, TNNC1, TNNI3, TNNT2, TNNT3,
TOM1L1, TOR1AIP1, TOR1AIP2, TP53, TPD52L1, TPM2, TPX2, TRAF2, TRAF4, TRIB1, TRIB2, TRIB3, TRIM21, TRIM6, TRPC6, TSC1, TSG101, TSPYL2, TXN, UBE2C, UBE2S, UBLCP1, UBQLN1, UNC119, URI1,
USP17L2, USP44, USP6NL, USP9X, UVRAG, VAMP2, VCPKMT, VPS25, VSIR, WAPL, WNK2, WNK3, WNT5A, XIRP1, XRCC1, XRCC4, YWHAG, ZBTB7A, ZC3H15, ZC4H2, ZFP36, ZFP91, ZFYVE28, ZGPAT, ZNF16,
ZNF593, ZNF622

Exact source: GO:0065009
